Therapeutic Target Database, successful target

Drugs by highest clinical status
Approved: Upadacitinib (modulator); Momelotinib; Ruxolitinib (modulator); Abrocitinib; Baricitinib (modulator)
Phase 3: SHR0302; ASP-015K (inhibitor)
Phase 2: GSK2586184 (modulator); INCB54707 (inhibitor); GLPG-0634 (modulator); EQ121; CTP-543 (inhibitor); INCB039110 (inhibitor); PF-06700841 (inhibitor); ATI-501; ATI-502; A223; CTP-543; TD-8236; Cerdulatinib (inhibitor)
Phase 1/2: ALXN2075
Phase 1: AZD0449; KN-002; AZD4604; PF-07295324; GDC-0214
Patented: Cyclohexyl azetidine derivative 1 (inhibitor); Bipyrazole derivative 1 (inhibitor); Tricyclic compound 3 (inhibitor); Triazolo-pyridine derivative 1 (inhibitor); Imidazopyridazine derivative 2 (inhibitor); Pyrrolo-pyridone derivative 2 (inhibitor); PMID27774822-Compound-Figure7Example63 (inhibitor); Cyclic cyanoethypypazole derivative 1 (inhibitor); Pyrrolo-pyridone derivative 1 (inhibitor); Imidazopyridazine derivative 1 (inhibitor); PMID27774824-Compound-Figure6Example6 (inhibitor); Geminally-substituted cyanoethylpypazolo pyridone derivative 1 (inhibitor); Cyanomethyl pypazole carboxamide derivative 1 (inhibitor); Geminally-substituted cyanoethylpypazolo pyridone derivative 2 (inhibitor); Cycloalkyl nitrile pyrazolo pyridone derivative 1 (inhibitor); PMID27774824-Compound-Figure7Example10 (inhibitor); Cycloalkyl nitrile pyrazolo pyridone derivative 2 (inhibitor); Pyrrolo-pyridone derivative 3 (inhibitor); Cycloalkyl nitrile pyrazole carboxamide derivative 1 (inhibitor); Pyrrolo[2,3-d]pyrimidine derivative 11 (inhibitor); Ruxolitinib derivative 2 (inhibitor); Five-and-six-membered heterocyclic compound 1 (inhibitor); Pyrazolopyridine derivative 4 (inhibitor); Pyrrole six-membered heteroaryl ring derivative 1 (inhibitor); PMID27774824-Compound-Figure2Example4 (inhibitor); Tricyclic compound 1 (inhibitor); Isoxazole derivative 1 (inhibitor); PMID27774822-Compound-Figure1Example20 (inhibitor); Isoxazole derivative 2 (inhibitor); Pyrrolo-pyridine derivative 3 (inhibitor); N-methylmethanesulfonamide derivative 1 (inhibitor); N-(cyanomethyl)-4-(2-(phenylamino)pyrimidin-4-yl)benzamide derivative 1 (inhibitor); Pyrrole derivative 7 (inhibitor); Benzimidazole derivative 7 (inhibitor); Bis-aminopyrimidine derivative 1 (inhibitor); Pyrazolopyridine derivative 3 (inhibitor); Tricyclic pyrrolopyridine compound 1 (inhibitor); Aminooxazole carboxamide derivative 1 (inhibitor); Pyrrolo[2,3-d]pyrimidine derivative 6 (inhibitor); PMID27774824-Compound-Figure6Example12 (inhibitor); Pyrrolo[2,3-d]pyrimidine derivative 8 (inhibitor); Bis-aminopyrimidine derivative 2 (inhibitor); Tricyclic compound 11 (inhibitor); Tricyclic heterocycle derivative 5 (inhibitor); PMID27774822-Compound-Figure11Example5 (inhibitor); Bis-aminopyrimidine derivative 3 (inhibitor); Bis-aminopyrimidine derivative 4 (inhibitor); PMID27774824-Compound-Figure3Example18 (inhibitor); Pyrrolo[2,3-d]pyrimidine derivative 7 (inhibitor); Pyrimidopyridazinone derivative 2 (inhibitor); Tricyclic heterocycle derivative 1 (inhibitor); Imidazo[4,5-c]pyridine derivative 1 (inhibitor); PMID27774824-Compound-Figure9Example2up (inhibitor); PMID27774824-Compound-Figure9Example2down (inhibitor); Aminotriazolopyridine derivative 1 (inhibitor); Imidazo[4,5-c]pyridine derivative 2 (inhibitor); PMID27774824-Compound-Figure11Example1up (inhibitor); Pyrazolo[4,3-c]pyridine derivative 2 (inhibitor)
Discontinued in Phase 2: INCB47986 (inhibitor)
Investigative: ZM-39923 (inhibitor); PMID24359159C19a (inhibitor); WHI-P154 (inhibitor)

Function: Kinase partner for the interleukin (IL)-2 receptor as well as interleukin (IL)-10 receptor. Tyrosine kinase of the non-receptor type, involved in the IFN-alpha/beta/gamma signal pathway.
EC number: EC 2.7.10.2
Class: Kinase
Synonyms: Tyrosine-protein kinase JAK1; JAK1B; JAK1A
Gene: JAK1
Target: Janus kinase 1 (JAK-1)
